# EYA3

Organism: Homo sapiens
Source: miEAA, miRTarBase mature

microRNAs (9):
- hsa-let-7c-5p
- hsa-miR-1827
- hsa-miR-1910-3p
- hsa-miR-2467-3p
- hsa-miR-30b-5p
- hsa-miR-6511a-5p
- hsa-miR-6758-5p
- hsa-miR-6856-5p
- hsa-miR-708-5p
